microRNA set: PAQR4
Species: Homo sapiens
Database: miEAA, miRTarBase mature

microRNAs (2):
hsa-miR-26b-5p, hsa-miR-96-5p
